Organism: Homo sapiens
Source: Harmonizome dataset WikiPathways Pathways 2024
Set type: pathway
Association: protein-pathway associations from curated pathways
Measurement: association by literature curation

Genes (7):
- AKR7A2 (aldo-keto reductase family 7 member A2)
- AKR7A3 (aldo-keto reductase family 7 member A3)
- CYP1A2 (cytochrome P450 family 1 subfamily A member 2)
- CYP2A13 (cytochrome P450 family 2 subfamily A member 13)
- CYP3A4 (cytochrome P450 family 3 subfamily A member 4)
- EPHX1 (epoxide hydrolase 1)
- GSTM1 (glutathione S-transferase mu 1)

Set: Aflatoxin B1 metabolism
Link: https://www.wikipathways.org/pathways/WP699.html
